# NONHSAG050102

Organism: Homo sapiens
Source: miEAA, NPInter mature

microRNAs (21):
- hsa-miR-338-3p
- hsa-miR-23a-3p
- hsa-miR-381-3p
- hsa-miR-217-5p
- hsa-miR-323a-3p
- hsa-miR-425-5p
- hsa-miR-92a-1-5p
- hsa-miR-199a-5p
- hsa-miR-374b-3p
- hsa-miR-92b-3p
- hsa-miR-342-3p
- hsa-miR-199b-5p
- hsa-miR-371a-3p
- hsa-miR-374a-3p
- hsa-miR-23b-3p
- hsa-miR-23c
- hsa-miR-130a-3p
- hsa-miR-582-3p
- hsa-miR-144-3p
- hsa-miR-296-3p
- hsa-miR-25-3p
